GO term: channel activity
Species: Bos taurus
Database: Gene Ontology annotations
Description: Enables the energy-independent facilitated diffusion of a solute through a transmembrane aqueous pore or channel. Stereospecificity is not exhibited but this transport may be specific for a particular molecular species or class of molecules.
Identifier: GO:0015267
Synonyms: channel/pore class transporter activity; nonselective channel activity
Parent terms: is a passive transmembrane transporter activity
Child terms with annotated genes: monoatomic ion channel activity (393); ammonium channel activity (7); water channel activity (10); glycerol channel activity (3); methylammonium channel activity (1); urea channel activity (1); wide pore channel activity (29); gated channel activity (282); narrow pore channel activity (15); hydrogen peroxide channel activity (1); bicarbonate channel activity (2)
Aspect: molecular function
Further genes annotated only to more specific terms: 416
Evidence codes: IBA biological aspect of ancestor; IEA electronic annotation; ISS sequence or structural similarity

Genes annotated directly (3):
- BAX (BCL2 associated X, apoptosis regulator): enables, ISS; IBA
- CHRNB1 (cholinergic receptor nicotinic beta 1 subunit): enables, ISS
- MPV17 (mitochondrial inner membrane protein MPV17): enables, ISS; IBA

Genes annotated directly: enables, IBA (6):
- A0A3Q1LRT3
- BCL2 (BCL2 apoptosis regulator)
- BCL2A1 (BCL2 related protein A1)
- BCL2L10 (BCL2 like 10)
- BCL2L2 (BCL2 like 2)
- F1MV39

Genes annotated directly: enables, IEA (23):
- A0AAF6YHR7
- AQP1 (aquaporin 1)
- AQP10 (aquaporin 10)
- AQP11 (aquaporin 11)
- AQP12 (aquaporin 12)
- AQP2 (aquaporin 2)
- AQP3 (aquaporin 3)
- AQP4 (aquaporin 4)
- AQP5 (aquaporin 5)
- AQP7 (aquaporin 7)
- AQP8 (aquaporin 8)
- AQP9 (aquaporin 9)
- BEST1 (bestrophin 1)
- BEST2 (bestrophin 2)
- BEST3 (bestrophin 3)
- BEST4 (bestrophin 4)
- CHRNG (cholinergic receptor nicotinic gamma subunit)
- CLDN17 (claudin 17)
- MIP (major intrinsic protein of lens fiber)
- PANX1 (pannexin 1)
- PANX2 (pannexin 2)
- PANX3 (pannexin 3)
- TRPA1 (transient receptor potential cation channel subfamily A member 1)
